Gene set: M Phase R-HSA-68886
Species: Homo sapiens
Database: Enrichr library Reactome 2022
Set type: genes taking part in a curated pathway
Resource: https://reactome.org/download-data

Genes (380):
AAAS, ACTR1A, AHCTF1, AKAP9, ALMS1, ANAPC1, ANAPC10, ANAPC11, ANAPC15, ANAPC16, ANAPC2, ANAPC4, ANAPC5, ANAPC7, ANKLE2, ARPP19, AURKB, B9D2, BANF1, BIRC5, BLZF1, BUB1, BUB1B, BUB3, CC2D1B,
CCNB1, CCNB2, CCP110, CDC16, CDC20, CDC23, CDC26, CDC27, CDCA5, CDCA8, CDK1, CDK5RAP2, CENPA, CENPE, CENPF, CENPH, CENPI, CENPK, CENPL, CENPM, CENPN, CENPO, CENPP, CENPQ, CENPS-CORT,
CENPT, CENPU, CEP131, CEP135, CEP152, CEP164, CEP192, CEP250, CEP290, CEP41, CEP43, CEP57, CEP63, CEP70, CEP72, CEP76, CEP78, CETN2, CHMP2A, CHMP2B, CHMP4B, CHMP4C, CHMP6, CHMP7, CKAP5,
CLASP1, CLASP2, CLIP1, CNEP1R1, CNTRL, CPAP, CSNK1D, CSNK1E, CSNK2A2, CSNK2B, CTDNEP1, DCTN1, DCTN2, DCTN3, DSN1, DYNC1H1, DYNC1I1, DYNC1I2, DYNC1LI1, DYNC1LI2, DYNLL1, DYNLL2, EMD, EML4, ENSA,
ERCC6L, ESPL1, FBXO5, GOLGA2, GORASP1, GORASP2, H2AB1, H2AC14, H2AC19, H2AC20, H2AC4, H2AC6, H2AC7, H2AJ, H2AX, H2AZ1, H2AZ2, H2BC1, H2BC11, H2BC12, H2BC12L, H2BC13, H2BC14, H2BC15, H2BC17,
H2BC21, H2BC26, H2BC3, H2BC4, H2BC5, H2BC9, H3-3B, H3-4, H3C13, H3C7, H4C15, HAUS1, HAUS2, HAUS3, HAUS4, HAUS5, HAUS6, HAUS7, HAUS8, HDAC8, HSP90AA1, INCENP, IST1, ITGB3BP, KANSL1,
KIF18A, KIF20A, KIF23, KIF2A, KIF2B, KIF2C, KMT5A, KNL1, KNTC1, KPNB1, LBR, LEMD2, LEMD3, LMNA, LMNB1, LPIN1, LPIN2, LPIN3, MAD1L1, MAD2L1, MAPK1, MAPK3, MAPRE1, MASTL, MAU2,
MCPH1, MIS12, MZT1, MZT2A, MZT2B, NCAPD2, NCAPD3, NCAPG, NCAPG2, NCAPH, NCAPH2, NDC1, NDC80, NDE1, NDEL1, NEDD1, NEK2, NEK6, NEK7, NEK9, NINL, NIPBL, NME7, NUDC, NUF2,
NUMA1, NUP107, NUP133, NUP153, NUP155, NUP160, NUP188, NUP205, NUP210, NUP214, NUP35, NUP37, NUP42, NUP43, NUP50, NUP54, NUP58, NUP62, NUP85, NUP88, NUP93, NUP98, ODF2, OFD1, PAFAH1B1,
PCM1, PCNT, PDS5A, PDS5B, PHF8, PLK1, PLK4, PMEPA1, PMF1-BGLAP, POM121, POM121C, PPP1CC, PPP2CA, PPP2CB, PPP2R1A, PPP2R1B, PPP2R2A, PPP2R2D, PPP2R5A, PPP2R5B, PPP2R5C, PPP2R5D, PPP2R5E, PRKAR2B, PRKCA,
PRKCB, PSMA1, PSMA2, PSMA3, PSMA4, PSMA5, PSMA6, PSMA7, PSMA8, PSMB1, PSMB10, PSMB11, PSMB2, PSMB3, PSMB4, PSMB5, PSMB6, PSMB7, PSMB8, PSMB9, PSMC1, PSMC2, PSMC3, PSMC4, PSMC5,
PSMC6, PSMD10, PSMD11, PSMD12, PSMD13, PSMD14, PSMD2, PSMD3, PSMD4, PSMD5, PSMD6, PSMD7, PSMD8, PSMD9, PSME1, PSME2, PSME3, PSME4, PSMF1, PTTG1, RAB1A, RAB1B, RAB2A, RAB33B, RAD21,
RAN, RANBP2, RANGAP1, RB1, RCC1, RCC2, RNASE7, RNF103-CHMP3, RPS27, RPS27A, SDCCAG8, SEC13, SEH1L, SEM1, SET, SFI1, SGO1, SGO2, SIRT2, SKA1, SKA2, SMC1A, SMC3, SMC4, SPAST,
SPC24, SPC25, SPDL1, SSNA1, STAG2, SUMO1, TAOK1, TMPO, TNPO1, TPR, TUBA1A, TUBA1B, TUBA1C, TUBA3C, TUBA3D, TUBA3E, TUBA4A, TUBA4B, TUBA8, TUBAL3, TUBB, TUBB2A, TUBB2B, TUBB3, TUBB4A,
TUBB4B, TUBB6, TUBB8, TUBB8B, TUBG1, TUBG2, TUBGCP2, TUBGCP3, TUBGCP4, TUBGCP5, TUBGCP6, UBA52, UBB, UBC, UBE2C, UBE2D1, UBE2E1, UBE2I, UBE2S, USO1, VPS4A, VRK1, VRK2, WAPL, XPO1,
YWHAE, YWHAG, ZW10, ZWILCH, ZWINT
